Gas6 - Axl signaling axis
Homo sapiens, Rat Genome Database Pathway Ontology annotations

Gas6, a vitamin K-dependent growth factor signals through the Axl subfamily of tyrosine kinase receptors. The Gas6-Axl axis appears to be involved in growth and survival of various cell types as well as in tissue remodeling and regeneration. Deregulation of the axis is involved in a number of conditions, particularly renal.

Identifier: PW:0000495
Parent terms: is a growth factor signaling pathway
Evidence codes: ISO sequence orthology

Genes annotated directly (2):
- AXL (AXL receptor tyrosine kinase): ISO PMID:16285961
- GAS6 (growth arrest specific 6): ISO PMID:16285961
